Organism: Mus musculus
Source: miEAA, miRPathDB GO Cellular component mature

microRNAs (3):
- mmu-miR-1954
- mmu-miR-883a-3p
- mmu-miR-883b-3p

microRNA set: Elongator holoenzyme complex
